Set: GOBP__DE_NOVO_NADPLUS_BIOSYNTHETIC_PROCESS_FROM_L_TRYPTOPHAN
Species: Homo sapiens
Database: MSigDB 2026.2.Hs, GO biological process
Description: 'de novo' NAD+ biosynthetic process from L-tryptophan
Exact source: GO:0034354

Members (10):
HAAO, AFMID, IDO2, NADSYN1, KMO, KYNU, QPRT, ACMSD, IDO1, NMNAT2
